Organism: Homo sapiens
Source: ChEA3 tissue library, cervix
Content: genes co-expressed with the factor in samples of this tissue

Co-expressed genes (300):
DDI2, RP11-927P21.12, GTF2IP9, PRPS1P2, RP11-109M19.4, NUTM2HP, RP11-927P21.6, ZSCAN5DP, RP11-667M19.5, ATP5MFP6, RP4-612C19.2, RP11-692E14.1, FABP5P15, RP11-460B17.1, H3P26, DUX4, RP4-581O6.1, RP11-478C1.8, AC013286.1, COX6CP10, MYBPH, RP11-95J11.1, MYL6P2, RP3-407E4.3, COX7A2P1,
RP11-624D20.1, MIPEPP1, ALG3P1, GTF3AP1, AC131056.6, RP11-382D8.3, RP11-356O22.4, RP3-406A7.5, MTND4LP9, TPM3P1, AC016909.2, AC013410.2, GABRB2, RPS2P41, PHB1P2, RAC1P7, RP11-57B24.2, ATP6V0CP2, RP13-685P2.7, BANF1P1, PHF5AP1, HSFX2, ANP32CP, AIG1P1, RP3-348I23.3,
CYCSP11, DPRXP3, COX6B1P5, AC013410.1, EIF4HP1, MED1, SNRPGP3, SEPTIN7P1, CTC-493P15.2, GGT8P, KRT8P4, RP11-764I5.1, RLIMP2, RP11-241J12.1, ZNF29P, ATP5MC1P6, AC005351.1, CBX3P5, RP11-81B10.2, IGKV1OR2-108, RP11-302M6.4, MYOCD, CTD-2339M3.1, BX072566.1, AC007312.3,
CTC-830E23.1, SERBP1P4, WFDC12, AC006987.4, RANP9, TRAJ30, POTED, SNX18P7, RAP1AP, RP11-95I19.2, C1orf146, RPEL1, RP11-572M11.2, MORF4L1P1, RP11-504G3.4, MRPL35P1, LDHAL6FP, SPDYE21, OCLM, AC023271.1, RP11-101O6.2, MTATP6P24, AC010132.11, UBE2CP1, TBCAP2,
RPS3P2, H2AZP4, AC083862.6, RP5-1073F15.1, RP11-9M16.3, AC079741.2, RP11-46A10.6, DADB-127H9.10, RP4-592A1.2, ST8SIA3, ANGPTL8, TBX20, OR5BH1P, RP11-457I16.4, MTCO3P2, AVPR2, COX5BP2, AADACL3, RP4-758J24.4, RP11-831F12.3, RCVRN, CTD-2228K2.2, YPEL5P2, RPL12P44, EIF4BP5,
MROH5, TEX38, RP11-410C4.2, RP11-731C17.1, AC114812.9, RP11-328C8.2, MFSD1P1, COX7CP1, POGZ, CTD-2017C7.3, COQ10BP2, H1-1, CHCHD4P3, OR52J1P, RP11-629O1.3, RP11-8L18.2, PIP5K1A, HDAC1P2, FCF1P7, BTF3L4P1, MARK3P3, RP11-167P22.4, RP4-814D15.1, COLEC10, TMEM72,
MARK2P9, FOSL1P1, MINDY4, SH3GL1P1, AP000351.4, NBPF2P, MAP2K4P1, DMRTC1, RP11-240B13.2, RP11-63A23.2, KIF25, DMRTC1B, SELENOV, AC005033.6, RP11-512F24.1, OR6W1P, ANO7, PLET1, AL121578.7, NUTM1, RP11-11N6.1, ATP1B1P1, CCT7P1, RP11-548K12.12, SHMT1P1,
RP11-248E9.4, OR7E117P, CHIAP2, RPS15AP10, RP11-692M12.5, RP11-214K3.5, OR7E155P, RP11-662B19.1, KCNIP3, FBXW4P1, LRRC38, TCF20, HNRNPH1P1, TNMD, AC010878.3, RP11-174O3.3, AMMECR1LP1, RP11-309L24.6, NOP9, RPS20P33, DNAI2, CTB-2L9.1, NANOGP5, AURKC, RP4-581F12.1,
CTD-2146O16.1, RP11-641C17.1, CTD-3088G3.4, INSRR, COX6CP13, CHODL, RP11-556O9.3, SORCS1, TTC23L, RP11-325E14.5, AC007256.5, BNIP3P42, KRT17P7, RP11-1281K21.9, PHB1P21, NLRP6, WNK1, HOXB9, ZCCHC2, RP11-1060J15.3, PPIAP30, PTPRT, RP3-497J21.1, TMPRSS6, RP11-82K18.2,
RP11-20I20.1, RP11-268I9.1, RP11-12J10.3, RP3-466I7.1, RP11-12A20.11, RHBDL3, SLC13A4, RP11-438J1.1, PDE1C, RP11-325E5.4, DEFB132, PBX2, CACNA2D4, HIGD1AP16, ARL5AP2, RP11-255A11.4, RP11-411G7.2, OCM, RPS14P4, CTD-2012J19.1, RP11-427P5.3, RP3-425C14.6, RP13-225O21.5, ARK2C, MORF4L1P7,
RP11-553D4.2, RP11-62J1.3, DRP2, CTAGE14P, DAMA-236L13.20, CTC-432M15.3, RPL26P9, RP11-726G23.12, RP11-206F17.2, UBE2E1, VDAC1P11, RPL12P20, FSTL4, SLCO2A1, HSPE1P2, CBLN3, HIPK2, LL0XNC01-131B10.2, RPL7P26, RP11-95P9.1, RP11-291L19.1, MTND1P3, ARR3, VSTM2B, CDY7P,
RP11-131M6.3, RP11-733D4.2, SYT2, IKZF4, RBMS1P1, OR5D18, CTD-2544L4.1, PHB1P15, GABRQ, PIGCP1, RP11-797H7.1, SH3BP5, AC002400.1, RP11-352B15.5, GOLM2P1, WDR82P1, ZSWIM5P1, PIK3C2B, SPINT5P, SYCP2L, UBE2Q2P4Y, UBE2Q2P5Y, FLACC1, RP11-715F3.1, CAV3

Transcription factor: GATA1 (GATA binding protein 1)
